Gene list: Human papillomavirus 127 E7
Species: Homo sapiens
Database: Enrichr library Virus-Host PPI P-HIPSTer 2020
Set type: human proteins that interact, or are predicted to interact, with a virus or viral protein
Resource: http://phipster.org/

Genes (16):
ARHGEF4, BRCA1, EGFR, ELAVL1, ESR1, EZR, FN1, GRB2, MSN, SMAD3, SQSTM1, SRC, SUMO1, SUMO2, UBD, VARS1
